Organism: Bos taurus
Source: Gene Ontology annotations
Aspect: cellular component
Evidence codes: IEA electronic annotation

Genes annotated directly: located in, IEA (4):
CCN6, EMILIN1, CCN2, CCN4

Further genes annotated to more specific terms (31):
- A0AAA9S7Y7
- COL16A1 (collagen type XVI alpha 1 chain)
- COL6A1 (collagen type VI alpha 1 chain)
- COL6A2 (collagen type VI alpha 2 chain)
- EFEMP2 (EGF containing fibulin extracellular matrix protein 2)
- ELN (elastin)
- EMILIN2 (elastin microfibril interfacer 2)
- FBLN1 (fibulin 1)
- FBLN2 (fibulin 2)
- FBN1 (fibrillin 1)
- FBN2 (fibrillin 2)
- FBN3 (fibrillin 3)
- HSPG2 (heparan sulfate proteoglycan 2)
- LAMA1 (laminin subunit alpha 1)
- LTBP1 (latent transforming growth factor beta binding protein 1)
- LTBP2 (latent transforming growth factor beta binding protein 2)
- LTBP3 (latent transforming growth factor beta binding protein 3)
- MATN1 (matrilin 1)
- MATN3 (matrilin 3)
- MATN4 (matrilin 4)
- MFAP1 (microfibril associated protein 1)
- MFAP2 (microfibril associated protein 2)
- MFAP4 (microfibril associated protein 4)
- MFAP5 (microfibril associated protein 5)
- MMRN1 (multimerin 1)
- TGFBI (transforming growth factor beta induced)
- THBS1 (thrombospondin 1)
- THBS2 (thrombospondin 2)
- THBS3 (thrombospondin 3)
- THSD4 (thrombospondin type 1 domain containing 4)
- TNR (tenascin R)

GO term: non-collagenous component of interstitial matrix
The non-collagenous component of interstitial extracellular matrices, including glycoprotein like fibronectin and elastin.
Identifier: GO:0140149
Parent terms: is a external encapsulating structure; part of solid phase of interstitial matrix
Child terms with annotated genes: elastic fiber (24); tenascin complex (1); matrilin complex (3); thrombospondin complex (4)
